GO term: zinc ion transport
Species: Xenopus laevis
Database: Gene Ontology annotations
Description: The directed movement of zinc (Zn II) ions into, out of or within a cell, or between cells, by means of some agent such as a transporter or pore.
Identifier: GO:0006829
Synonyms: zinc II ion transport; zinc transport
Parent terms: is a transition metal ion transport
Child terms with annotated genes: zinc ion transmembrane transport (9)
Aspect: biological process
Evidence codes: IEA electronic annotation; ISS sequence or structural similarity

Genes annotated directly (1):
- slc30a9.S (solute carrier family 30 (zinc transporter), member 9 S homeolog): acts upstream of or within, IEA; ISS

Genes annotated directly: acts upstream of or within, IEA (16):
slc30a10.L, slc39a9.S, slc39a1l.L, slc39a11.L, slc30a5.S, slc30a5.L, slc39a3.S, slc30a7.L, slc30a10.S, slc39a1.L, slc30a9.L, slc30a7.S, slc39a9.L, slc39a1l.S, slc39a2.L, slc39a3.L

Further genes annotated to more specific terms (5):
slc30a2.L slc30a2.S slc30a6.L slc30a6.S slc30a8.L
